# Nodular thyroid disease

Organism: Homo sapiens
Source: Enrichr library DisGeNET
Set type: genes associated with a disease
Resource: https://www.disgenet.org

Genes (9):
BRAF, CALCA, CCDC6, F9, PPARG, PTCH1, RET, TAS2R38, TSHR
